Organism: Homo sapiens
Source: DisGeNET, all sources
Class: Neoplastic Process

Score below 0.1, mostly text-mined (12):
- BCL2 (BCL2 apoptosis regulator)
- TP53 (tumor protein p53)
- CDH1 (cadherin 1)
- EGFR (epidermal growth factor receptor)
- KRT10 (keratin 10)
- KRT14 (keratin 14)
- RPE65 (retinoid isomerohydrolase RPE65)
- UVRAG (UV radiation resistance associated)
- TP63 (tumor protein p63)
- CKAP4 (cytoskeleton associated protein 4)
- FOXP3 (forkhead box P3)
- IMP3 (IMP U3 small nucleolar ribonucleoprotein 3)

Disease: Intraepithelial Squamous Cell Carcinoma
UMLS: C0334245
